GO term: positive regulation of intracellular estrogen receptor signaling pathway
Species: Macaca mulatta
Database: Gene Ontology annotations
Description: Any process that activates or increases the frequency, rate or extent of the activity of an intracellular estrogen receptor signaling pathway.
Identifier: GO:0033148
Parent terms: is a positive regulation of intracellular steroid hormone receptor signaling pathway; is a regulation of intracellular estrogen receptor signaling pathway
Regulates: positively regulates estrogen receptor signaling pathway
Aspect: biological process
Evidence codes: IBA biological aspect of ancestor; IEA electronic annotation

Genes annotated directly (2):
- PAGR1 (PAXIP1 associated glutamate rich protein 1): involved in, IBA; IEA
- SRARP (steroid receptor associated and regulated protein): involved in, IBA; IEA

Genes annotated directly: involved in, IEA (6):
HDAC1, FOXA1, PAK1, WBP2, KMT2D, HDAC2
